Organism: Homo sapiens
Source: Harmonizome dataset Pathway Commons Protein-Protein Interactions
Set type: interacting protein
Association: protein-protein associations from low-throughput or high-throughput protein-protein interaction data
Measurement: association by data aggregation

Genes (205):
CDK12, ATF2, GSK3B, ACVR2B, GAPVD1, ARAF, CDK5, MAP3K2, AURKA, CPAP, ADCK1, MAPK8, MARK4, KIT, AP2A1, LIMK1, UBC, CSNK1E, PDE4A, BMPR1A, ATP5F1B, ANXA2, TNK2, CSNK2A2, LYN,
PRKAA1, YES1, ANAPC7, NCK2, CCNH, NQO2, EGFR, DOK1, CLK1, NEK9, DCK, SACK1A, PTPN18, HRNR, EIF3J, FGFR1, CDK11B, AZI2, PKN3, CSNK2B, FER, EIF2AK1, PDK3, PRKD2, TGFBR1,
MAPK6, CHD3, ULK3, TYK2, AJUBA, CDK2, SEC16A, WEE1, SPEG, RPS6KA3, GRAMD1A, MTOR, DDR1, ANP32A, FBXW5, SFN, MAP3K11, NLK, NEK11, MAP4K5, PIP4K2C, AP2B1, EPHB1, AFF4, PRKAA2,
STK16, PRKAB1, PTK2B, JAK1, TEC, ACVR1B, DYRK1A, BTRC, PRKCB, CDC42BPA, TAX1BP3, ALDOA, MNAT1, ANAPC5, HSP90AB1, SSB, MTUS2, NTRK1, BRD3, ABL2, PRKCA, SIK3, COQ8A, PRKDC, ALPK3,
CAD, RPS6KA1, GFPT1, SHC1, RIPK2, C2CD5, PAK4, SRC, HCK, ACOX3, EPHA7, CDK9, TAOK3, ECT2, TNK1, BMP2K, G3BP1, MARK3, TANK, GAK, DOK2, LSM14A, SYK, PKN1, CSNK1A1,
ATAD3B, CDK11A, BTK, MLLT1, ADK, PKMYT1, TAOK1, ADAM28, BRAF, EPHB4, EIF2AK4, TMX1, JAK2, PTK6, TESK2, TMEM94, PRKAB2, IKBKE, HDAC1, CAMKK2, PDHA1, PTK2, AHRR, CAMK2G, PRKCD,
CSK, AURKB, MAPK9, HIPK1, CEP152, FRYL, PRKCQ, INSR, BRD4, GSK3A, CAMK2A, SLK, NRF1, CSNK2A1, TNFRSF14, CSNK1G3, MAP4K2, ACTN4, AAK1, CDK1, DCTPP1, SMAD4, MARK2, PDPK1, CSNK1D,
ACVR1, ACTB, LIMK2, ATR, MAP2K2, ATP5F1A, SRRM2, CDK7, CAMK2B, TBKBP1, SIK2, MAPK1, TBK1, EPHB2, MELK, TENT5C, TTN, FYN, AP2M1, MAP3K4, ATP5F1C, INPPL1, TUBA1B, MAP3K3, MAPK14,
MAPK3, IGF1R, TNIK, CAMK2D, RPS6KA2

Gene list: PLK4
polo-like kinase 4. This gene encodes a member of the polo family of serine/threonine protein kinases. The protein localizes to centrioles, complex microtubule-based structures found in centrosomes, and regulates centriole duplication during the cell cycle. Three alternatively spliced transcript variants that encode different protein isoforms have been found for this gene. [provided by RefSeq, Jun 2010] (NCBI Entrez Gene Database, 10733)
Link: http://www.ncbi.nlm.nih.gov/gene/10733
